Phenotype: metal resistance: decreased (tin(II) chloride)
Species: Saccharomyces cerevisiae S288C
Database: Saccharomyces Genome Database phenotype annotations
Parent terms: is a metal resistance: decreased

Genes whose perturbation gives this phenotype (18):
- ATR1 (borate transporter): null, classical genetics PMID:16691319
- COX14 (Cox14p): null, classical genetics PMID:16691319
- COX15 (Cox15p): null, classical genetics PMID:16691319
- COX16 (Cox16p): null, classical genetics PMID:16691319
- COX17 (copper metallochaperone COX17): null, classical genetics PMID:16691319
- COX18 (membrane insertase COX18): null, classical genetics PMID:16691319
- COX20 (Cox20p): null, classical genetics PMID:16691319
- NTG2 (bifunctional N-glycosylase/AP lyase NTG2): null, classical genetics PMID:16691319
- PET100 (Pet100p): null, classical genetics PMID:16691319
- PET117 (Pet117p): null, classical genetics PMID:16691319
- RAD2 (ssDNA endodeoxyribonuclease RAD2): null, classical genetics PMID:16691319
- RAD4 (Rad4p): null, classical genetics PMID:16691319
- RAD52 (recombinase RAD52): null, classical genetics PMID:16691319
- RAD6 (E2 ubiquitin-conjugating protein RAD6): null, classical genetics PMID:16691319
- SCO1 (Cu-binding protein SCO1): null, classical genetics PMID:16691319
- SHY1 (cytochrome oxidase assembly protein SHY1): null, classical genetics PMID:16691319
- SOD1 (superoxide dismutase SOD1): null, classical genetics PMID:16691319
- YAP1 (DNA-binding transcription factor YAP1): null, classical genetics PMID:16691319
